Organism: Bos taurus
Source: Gene Ontology annotations
Aspect: biological process
Evidence codes: IBA biological aspect of ancestor; IEA electronic annotation

Genes annotated directly (1):
- ATPSCKMT (ATP synthase c subunit lysine N-methyltransferase): involved in, IBA; IEA

Further genes annotated to more specific terms (1):
ATP5IF1

GO term: regulation of mitochondrial ATP synthesis coupled proton transport
Any process that modulates the frequency, rate or extent of mitochondrial ATP synthesis coupled proton transport.
Identifier: GO:1905706
Parent terms: is a regulation of ATP biosynthetic process
Regulates: regulates proton motive force-driven mitochondrial ATP synthesis
Child terms with annotated genes: negative regulation of mitochondrial ATP synthesis coupled proton transport (1)
